Organism: Rattus norvegicus
Source: Rat Genome Database disease ontology annotations
Evidence codes: ISO sequence orthology

Genes annotated directly (4):
- Ltc4s (leukotriene C4 synthase): ISO from ClinVar PMID:25741868
- Nos2 (nitric oxide synthase 2): ISO PMID:12030579
- Ptger2 (prostaglandin E receptor 2): ISO from CTD | susceptibility, ISO from OMIM
- Tbx21 (T-box transcription factor 21): ISO from CTD; ISO from ClinVar PMID:25741868 | susceptibility, ISO from OMIM

Disease: asthma, nasal polyps, and aspirin intolerance
A respiratory system disease characterized by asthma, aspirin-induced bronchoconstriction, and nasal polyps.
Identifier: DOID:0111579
Synonyms: ASA Triad
Parent terms: is a aspirin-induced respiratory disease; is a Nasal Polyps
